Organism: Homo sapiens
Source: Harmonizome dataset GeneRIF Biological Term Annotations
Set type: biological term
Association: gene-biological term associations from literature-supported statements describing functions of genes
Measurement: association by literature curation

Genes (9):
- EZH2 (enhancer of zeste 2 polycomb repressive complex 2 subunit)
- NFKB1 (nuclear factor kappa B subunit 1)
- PRAME (PRAME nuclear receptor transcriptional regulator)
- TNFRSF10A (TNF receptor superfamily member 10a)
- TNFRSF10B (TNF receptor superfamily member 10b)
- TNFRSF10C (TNF receptor superfamily member 10c)
- TNFRSF10D (TNF receptor superfamily member 10d)
- TNFRSF1A (TNF receptor superfamily member 1A)
- TNFSF10 (TNF superfamily member 10)

Gene set: apoptosismediating
